Type II Pneumocyte Differentiation
Homo sapiens, miEAA, TAM Function precursor

microRNAs (4):
hsa-mir-200b, hsa-mir-200a, hsa-mir-200c, hsa-mir-29a
